Gene group: UDP-N-acetylglucosaminyltransferase subunits
Species: Homo sapiens
Database: HGNC gene groups
Identifier: HGNC group 449
Parent terms: subgroup of Glycosyltransferases

Members (2):
- ALG13 (ALG13 UDP-N-acetylglucosaminyltransferase subunit)
- ALG14 (ALG14 UDP-N-acetylglucosaminyltransferase subunit)
